Organism: Homo sapiens
Source: Enrichr library COMPARTMENTS Curated 2025
Set type: proteins located in a subcellular compartment
Resource: https://compartments.jensenlab.org/Search

Genes (214):
ABL1, ACOD1, ADCY8, ADCYAP1, AMIGO1, ANG, APOB, APOD, APOE, ARC, ARHGEF7, ATOH7, ATP13A2, ATP1A2, ATP1A3, ATP7A, ATXN10, AZIN2, BRINP1, BRINP2, BRINP3, C4A, CACNA1A, CACNA1B, CACNA1E,
CADM2, CALB1, CCR2, CD200, CD22, CDC42, CDK5, CDK5R1, CHRNA3, CHRNA4, CIB1, CLASP1, CNTF, CNTNAP2, COBL, CORIN, CREB3L4, CRHBP, CRIPT, CTNND2, CX3CL1, CX3CR1, DAB2IP, DCTN1, DHX36,
DIP2B, DSCAM, EFHC1, ELOVL5, EPHA5, ERMN, FBXO31, FBXW11, FLRT1, FMR1, FRMD7, FYCO1, GALP, GHRH, GIGYF2, GLRA1, GNA12, GPM6A, GRIA1, GRIA2, GRIA4, GRIK3, GRIN3A, GRIN3B, GSK3A,
HCFC1, HDAC6, HIP1R, HMCN2, HPN, HSP90AA1, HSP90AB1, INSR, ITPR3, KCNA1, KCNA2, KCNB1, KCNB2, KCNC1, KCNC2, KCNC3, KCNC4, KCND1, KCND2, KCND3, KCNE3, KCNN1, KCNN2, KCNN3, KCNN4,
KIF5C, KLHL1, KLHL14, KNCN, KNDC1, L1CAM, LRRK2, MAP1B, MAP1S, MAPT, MCRS1, METAP1, METAP2, MMP12, MUL1, MYO1D, MYOT, NCDN, NCOA3, NDN, NEURL1, NPFF, NRSN1, NRSN2, NRXN1,
NSMF, OLFM1, OMP, P2RX2, PAFAH1B1, PDE1A, PDE1B, PDE1C, PDYN, PENK, PGRMC1, PI4K2A, PICALM, PIEZO2, PJVK, PNOC, PPP2R1A, PRG2, PRKAA1, PRKAA2, PTK2B, PTK7, PTPRN, RAB17, RAB5A,
RACK1, RAPGEF2, RGS8, RIC3, RIN3, RTN4R, RTN4RL2, SEPTIN14, SEPTIN4, SERPINI1, SEZ6, SEZ6L, SEZ6L2, SHANK2, SHTN1, SIRT2, SKOR1, SLC12A2, SLC12A5, SLC1A1, SLC1A3, SLC24A1, SLC38A1, SLC38A7, SLC4A10,
SLC4A8, SLC5A7, SLC6A1, SLC6A2, SLC6A3, SLC6A6, SLC8A1, SLC8A2, SLC8A3, SMN1, SMN2, SNCA, SNCAIP, SNCB, SNCG, SOD1, SORBS2, SPTBN4, SRR, STAU1, STAU2, STMN2, STRN, STRN3, SYAP1,
TGFB2, TH, THY1, TMC7, TMEM100, TRPM4, TTBK1, UBB, UNC5A, VTI1A, VTI1B, ZNF385A, ZNF804A, ZPR1

Set: NEURONAL CELL BODY
